# immunodeficiency 61

Organism: Mus musculus
Source: Alliance of Genome Resources disease annotations
Evidence codes: IEA electronic annotation

A B cell deficiency characterized by onset in early childhood of recurrent infections due to an intrinsic defect in the ability of B cells to produce antibodies that has material basis in hemizygous mutation in the SH3KBP1 gene on chromosome Xp22.12.

Associated genes (1):
- Sh3kbp1 (SH3-domain kinase binding protein 1): implicated via orthology, IEA based on SH3KBP1 (Hsa)

Identifier: DOID:0111999
Synonyms: AGMX2; IMD61; SH3KBP1-RELATED CONDITION; XLA2; X-linked agammaglobulinemia type 2
Parent terms: is a autosomal recessive disease; is a X-linked agammaglobulinemia; is a B cell deficiency
